# hypertensive heart disease

Organism: Mus musculus
Source: Alliance of Genome Resources disease annotations
Evidence codes: IEA electronic annotation

A heart disease that is caused by high blood pressure.

Associated genes (1):
- Nppb (natriuretic peptide type B): implicated via orthology, IEA based on Nppb (Rno)

Identifier: DOID:11516
Parent terms: is a heart disease
